Transcription factor: ZNF462 (zinc finger protein 462)
Species: Homo sapiens
Database: ChEA3 tissue library, retina
Content: genes co-expressed with the factor in samples of this tissue

Co-expressed genes (300):
RC3H1 RP11-1264N5.1 RP5-1021I20.4 HMBOX1 ZNF141 CXCR6 FARP2 MDN1 BDP1 MDM4 SLC25A39P1 MTCL3 QSER1 GPRIN3 ATM RALGAPA1P1 HAUS1P3 TAS2R30 ZNF451 AC007256.5 PRDX3P4 KCNB2 AC000367.1 ERCC6L2 ZNF736
ANKRD36C C2CD3 CDKAL1 RADIL TTN RANBP2 HNRNPRP1 AC092835.2 NUDT19P4 RP11-500K19.2 H2BC8 INO80D RP11-367O10.1 PCDHA5 RNF138P1 ST8SIA1 EGLN3P1 ARID1B REV3L RP11-124L9.1 SLC38A9 TAS2R64P POU2F1 SHPRH H2BC14
TAS2R18P HADHAP1 CLDN20 H2BC3 GPATCH2 TAS2R13 ZNF678 PCDHA9 GPR18 AC092881.1 RPL23AP17 H2AC16 CCDC138 RP11-974F13.5 ENPP7P4 YAF2 RIMKLBP2 H2AC8 MTCO1P15 H2BC6 SRP72P2 RP11-313C15.2 RP11-393I2.2 RP11-312B8.2 RP5-916O11.3
ALK RASGEF1B GADD45G RAB39A RP11-1023L17.1 BRD7P4 H2AC18 RP11-491H9.4 PTBP2 ASH1L KCNA3 ANKRD31 GPR22 WDR41 DDX18P5 TAS2R12P RIF1 AL136097.1 TAS2R19 RP3-509L4.3 NFXL1 H3C11 CHCHD4P5 LCOR MPHOSPH9
NECAP1P2 N4BP2 H3C6 TAS2R50 LCORL RP11-1036F1.1 RP11-216N14.7 RREB1 RP11-568G11.4 LRCH1 AC002429.5 RP4-814D15.1 TAS2R63P CEP128 C10orf105 AFG2A ZRANB3 RP11-631M21.7 POGLUT2P1 H1-3 TET2 ADGRV1 SETP10 FNTA CCNL2P1
RP11-436M15.1 PSAPL1 ANKRD36B TRMT44 KIAA0586 H2BC27P FCF1P5 GUSBP2 RP11-369K16.1 AC159540.14 PSPC1 RP11-809N8.6 RP11-508N12.3 RP11-820K3.2 KMT2C DOCK8-AS1 ARHGEF33 SENP5 TAS2R46 CEP295 C11orf65 CCDC60 RP11-116B19.2 KRT18P31 AC073052.1
RP11-351O1.4 ZNF124 TAS2R15P RP11-39E3.5 FRG1HP H4C13 NRDE2 KRT18P6 SF3A3P2 STX19 RP11-456J20.2 HSPE1P11 GAMTP2 RP11-18B3.2 ANKRD26 ATAD2B TAS2R31 GPATCH2L AC002429.4 KDM5A RP11-378J18.6 GUSBP9 LRRTM4 H1-5 AC006042.8
POLR3A SETP5 RP11-74E24.2 RP11-567G24.1 GGNBP1 RP11-576C12.1 RP11-87O11.1 BMS1P2 BIRC6 TUBA5P PSMG4 RP11-262H14.5 TBL1XR1 NANOGP5 RP11-474L11.5 RP11-296O14.2 CEP350 ZMYM2 RPS2P41 MBD5 ANKRD36 NPAT EDDM3CP ANGPTL3 DICER1
RP11-775J23.2 AF131215.1 GUCY1A2 NIPBL ZNF292 PCDHA8 KIAA1958 RBM22P4 USP37 ZNG1C AHCTF1 AC073410.1 PRR4 EPHA10 DDX50P1 RBM15 MZT1P1 GPHN HNRNPA1P29 ANGEL2 PUM1 RPSAP16 RPL7P7 FABP7P1 SUGT1
UBAP2 HINT1P2 AC073333.1 VENTXP6 RAB3GAP2 ZBTB40 GON4L AC005042.2 RP11-188C12.2 ACTG1P18 H3C12 MTX3 RP11-673D15.7 PCDHA3 DDX18P1 H2BC26 RP11-486G15.1 PHF14 RP11-39E3.4 NDUFAF4P4 CENPC PRSS48 RP11-453N18.1 ZNF852 CCDC88C
GNRHR PTP4A2P2 AC005178.1 RP11-72K17.1 H4C4 RP11-506H20.2 PRELID1P3 PAPOLG ST13P14 RP11-157K17.5 RPL12P31 KRR1P1 RP11-820K3.4 COX6CP17 DDX10 CTC-422A18.1 AL022397.1 CHD7 RP11-225N10.3 CELSR3 LARP1B MTPAP ARID2 RP11-539G18.1 GUSBP3
CENPP RP11-351O1.3 HTT TATDN2P2 EIF2S2P5 PRH2 CSNK2A3 LIN28AP1 AURKAP1 QRSL1P3 BTBD18 OSBPL9P4 GPR52 OSTCP8 YPEL5P2 MAML2 PPP6R3 NEMF AP004290.1 ZNG1A ATF7IP OSBPL9P5 NHLRC2 LHX3 AC018463.4
